Organism: Nakaseomyces glabratus CBS 138
Source: Gene Ontology annotations
Aspect: cellular component
Evidence codes: IEA electronic annotation

Genes annotated directly (1):
- CAGL0M11616g: part of, IEA

GO term: preribosome, large subunit precursor
A preribosomal complex consisting of 27SA, 27SB, and/or 7S pre-rRNA, 5S rRNA, ribosomal proteins including late-associating large subunit proteins, and associated proteins; a precursor of the eukaryotic cytoplasmic large ribosomal subunit.
Identifier: GO:0030687
Parent terms: is a preribosome
